ClinVar Gene-Phenotype Associations
Organism: Homo sapiens
Source: Harmonizome
SNP-phenotype associations curated by ClinVar users from various sources

BCHE (Butyrylcholinesterase deficiency, fluoride-resistant, japanese type)
VDR (Vitamin D-dependent rickets, type 2)
F11 (Hereditary factor XI deficiency disease)
SYNJ1 (Parkinson disease 20, early-onset)
ABCC8 (familial hyperinsulinism)
BMPR2 (Primary pulmonary hypertension; A chronic pulmonary heart disease characterized by an increase of blood pressure in the pulmonary artery, pulmonary vein, or pulmonary capillaries, among others, has symptoms shortness of breath, dizziness, fainting, leg swelling. (Human Disease Ontology, DOID_14557))
LIPC (Hepatic lipase deficiency)
GATA3 (Barakat syndrome)
FKRP (Congenital muscular dystrophy-dystroglycanopathy with brain and eye anomalies type A5)
SGCG (Severe autosomal recessive muscular dystrophy of childhood - North African type)
CSF3R (Severe congenital neutropenia; A neutropenia characterized by a maturation arrest of granulopoiesis at the level or promyelocytes and early onset of severe bacterial infections. (Human Disease Ontology, DOID_0050590))
MBL2 (Mannose-binding protein deficiency)
CHMP1A (Pontocerebellar hypoplasia type 8; NT MGI. (Human Disease Ontology, DOID_0060277))
CDKL5 (Early infantile epileptic encephalopathy 2)
FBXO38 (Distal hereditary motor neuronopathy 2D)
OPA3 (3-Methylglutaconic aciduria type 3)
TIMM8A (Jensen syndrome; A syndrome that is characterized by sensorineural hearing loss with onset in infancy, followed in adolescence by progressive optic nerve atrophy with loss of vision and in adulthood by progressive dementia. (Human Disease Ontology, DOID_0050867))
ABCA3 (Surfactant metabolism dysfunction, pulmonary, 3)
NR2F2 (Congenital heart defects, multiple types, 4)
RPS24 (Diamond-Blackfan anemia 3)
P3H2 (Myopia, high, with cataract and vitreoretinal degeneration)
DNMT1 (NEUROPATHY, HEREDITARY SENSORY, TYPE IE)
BAAT, CFH (Atypical hemolytic-uremic syndrome 1)
MMAA (Methylmalonic aciduria cblA type)
IMPDH1 (Leber congenital amaurosis 11)
PTF1A (Diabetes mellitus, permanent neonatal, with cerebellar agenesis)
ADGRV1 (Usher syndrome, type 2C)
ATP7B (Wilson's disease; OMIM mapping confirmed by DO. [SN]. (Human Disease Ontology, DOID_893))
KCNH1 (Temple-Baraitser syndrome)
CCNO (Ciliary dyskinesia, primary, 29)
